GO term: Mcs4 RR-MAPKKK complex
Species: Schizosaccharomyces pombe
Database: Gene Ontology annotations
Description: A protein complex that consists of a phospho relay component and a MAPK cascade component. The complex is involved in signaling oxidative stress and osmostress.
Identifier: GO:1990315
Parent terms: is a protein-containing complex
Aspect: cellular component
Evidence codes: IDA direct assay; IMP mutant phenotype; IPI physical interaction

Genes annotated directly (5):
- tdh1 (glyceraldehyde-3-phosphate dehydrogenase Tdh1): part of, IPI with win1 PMID:18406331; IPI with wis4 PMID:18406331; IPI with mcs4 (existence overlaps cellular response to oxidative stress) PMID:24255738; IPI with mcs4 (existence overlaps single-celled organism vegetative growth phase) PMID:24255738
- wis1 (mitogen-activated protein kinase kinase Wis1): part of, IDA (existence overlaps cellular response to oxidative stress) PMID:23389634; IDA (existence overlaps cellular response to oxidative stress) PMID:24255738; IDA (existence overlaps cellular response to osmotic stress) PMID:24255738; IDA (existence overlaps single-celled organism vegetative growth phase) PMID:24255738; 2 more
- win1 (MAP kinase kinase kinase Win1): part of, IPI with mcs4 PMID:18406331; IDA (existence overlaps cellular response to oxidative stress) PMID:23389634; IDA (existence overlaps cellular response to oxidative stress) PMID:24255738; IDA (existence overlaps cellular response to osmotic stress) PMID:24255738; 1 more
- mcs4 (response regulator Mcs4): part of, IPI with wis4 (existence overlaps single-celled organism vegetative growth phase) PMID:11179424; IPI with win1 PMID:18406331; IDA (existence overlaps cellular response to oxidative stress) PMID:23389634; IMP (existence overlaps cellular response to oxidative stress) PMID:24255738; 2 more
- wis4 (MAP kinase kinase kinase Wis4): part of, IPI with mcs4 (existence overlaps single-celled organism vegetative growth phase) PMID:11179424; IPI with tdh1 PMID:18406331; IDA (existence overlaps cellular response to oxidative stress) PMID:23389634
